Organism: Xenopus laevis
Source: Gene Ontology annotations
Aspect: biological process
Evidence codes: IEA electronic annotation

Genes annotated directly (1):
- acaca.S (acetyl-CoA carboxylase alpha S homeolog): acts upstream of or within, IEA

GO term: malonyl-CoA biosynthetic process
The chemical reactions and pathways resulting in the formation of malonyl-CoA, the S-malonyl derivative of coenzyme A.
Identifier: GO:2001295
Synonyms: malonyl-CoA anabolism; malonyl-CoA biosynthesis; malonyl-CoA formation; malonyl-CoA synthesis
Parent terms: is a acyl-CoA biosynthetic process; is a malonyl-CoA metabolic process
